Organism: Danio rerio
Source: Gene Ontology annotations
Aspect: molecular function
Evidence codes: IBA biological aspect of ancestor; IEA electronic annotation; ISS sequence or structural similarity

Genes annotated directly (3):
- nbn (nibrin): enables, ISS
- stradb (STE20 related adaptor beta): enables, IEA
- strada (STE20 related adaptor alpha): enables, IEA; IBA

Genes annotated directly: enables, IBA (6):
- rictora (RPTOR independent companion of MTOR, complex 2 a)
- etaa1b
- rictorb (RPTOR independent companion of MTOR, complex 2b)
- dbf4b (DBF4B-CDC7 kinase regulatory subunit)
- parp6b (poly (ADP-ribose) polymerase family, member 6b)
- tpx2 (TPX2 microtubule nucleation factor)

Further genes annotated to more specific terms (7):
- cks2 (CDC28 protein kinase regulatory subunit 2)
- cdk5r1b (cyclin dependent kinase 5, regulatory subunit 1b (p35))
- ccnk (cyclin K)
- si:dkeyp-92c9.2 (si:dkeyp-92c9.2)
- ccnt1 (cyclin T1)
- ccnt2a (cyclin T2a)
- ccnyl1 (cyclin Y like 1)

GO term: protein serine/threonine kinase activator activity
Binds to and increases the activity of a protein serine/threonine kinase.
Identifier: GO:0043539
Synonyms: protein ser/thr kinase activator activity
Parent terms: is a protein kinase activator activity
Child terms with annotated genes: cyclin-dependent protein serine/threonine kinase activator activity (7)
